Set: CALU1
Species: Homo sapiens
Database: Harmonizome dataset CCLE Cell Line Gene CNV Profiles
Set type: cell line
Association: gene-cell line associations by copy number variation of gene across cell lines
Measurement: copy number variation by microarray

High copy number (214):
TRIM64, TAS2R43, PRH1-PRR4, TM4SF20, PTCHD1-AS, RERGL, FGGY, RYR3, APRG1, PAK3, GOLGA4, OSBPL10-AS1, CAPZA3, PLCZ1, VILL, MIR26A1, DCLK3, EPM2AIP1, MOBP, SLCO1B3, EIF1B, TRANK1, MIR128-2, PODNL1, STT3B,
MLH1, LRRFIP2, SLC22A13, SLC22A14, MYD88, OXSR1, ACAA1, DLEC1, PLCD1, ST8SIA1, RPL14, ENTPD3, ZNF619, ZNF621, ZNF620, ENTPD3-AS1, SNORA6, RPSA, SNORA62, SLC25A38, TTC21A, GORASP1, XIRP1, CCR8, CX3CR1,
WDR48, STAC, GOLT1B, RECQL, SPX, CC2D1A, CSRNP1, GADL1, PDCD6IP, NEK10, ZNF860, FBXL2, CLASP2, UBP1, PYROXD1, LINC00691, LINC00693, OSBPL10, RAB5A, SGO1, EFHB, PP2D1, SGO1-AS1, BRME1, MIR23AHG,
MIR27A, MIR181C, MIR181D, MIR24-2, MIR23A, NANOS3, UBE2E2, C19orf53, CNOT10, TMPPE, CCR4, SUSD5, CRTAP, MRI1, YJU2B, GLB1, TRIM71, EIF1B-AS1, SLC4A7, EOMES, SLCO1B7, SLCO1B1, ITGA9, LRRC3B, ACVR2B,
ACVR2B-AS1, PIK3C2G, NR1D2, SCN10A, ULK4, IAPP, NKIRAS1, RPL15, TGFBR2, ZSWIM4, GPD1L, SLCO1A2, UBE2E1, LDHB, GYS2, FAM226A, FAM226B, MYRIP, THRB-AS1, KAT2B, AZI2, PLEKHA5, CMC1, XYLB, INIP,
EXOG, RARB, MIR4792, OXSM, NGLY1, SCN5A, MIR4442, TOP2B, LINC00692, PDE3A, SLCO1C1, KCNJ8, VENTXP7, ARPP21, CMTM6, CMTM8, CMTM7, THRB, SKP1P2, DYNC1LI1, SCN11A, LOC100506393, CMAS, ABCC9, ZCWPW2,
BUB1, ETNK1, C2CD5, MIR4791, CTNNB1, MIR3974, KCNH8, SATB1, ZNF385D, RBMS3, ALG10, MIR3714, SYT10, DAZL, PLCL2, LOC339862, TBC1D5, FGD4, YARS2, H3-5, OXNAD1, DPH3, DNM1L, RFTN1, PKP2,
METTL6, MIR4270, COLQ, EAF1, RESF1, CTDSPL, HACL1, ETFBKMT, AMN1, BICD1, SH3BP5-AS1, CAPN7, COL6A4P1, NR2C2, RBSN, FGD5-AS1, MRPS25, SH3BP5, HRH1, LINC00606, MIR563, DENND5B-AS1, FGD5, SLC6A6, MIR885,
SEC13, GHRL, GHRLOS, LINC00852, SLC6A11, SLC6A1-AS1, ANKRD28, BTD, CCDC174, XPC, LSM3, GRIP2, TMEM43, CHCHD4

Low copy number (401):
MAP3K15, LINC00332, RIMS2, LINC00548, TDRD3, ELAPOR2, LINC00598, PHYHIPL, AMER2, MTMR6, SHISA2, PABPC3, CPAP, RNF17, NUP58, TPTE2P6, MEDAG, HMGB1, USPL1, SLC46A3, MTIF3, RASL11A, POMP, SNORA27, RPL21,
SNORD102, POLR1D, XKR4, ZBTB38, C1QTNF9, C1QTNF9B, PCOTH, SPATA13-AS1, RNU6-78P, MAB21L1, CCNA1, N4BP2L1, ZAR1L, SERTM1, RFXAP, STARD13-AS, HSPH1, RFC3, MICOS10P1, N4BP2L2-IT2, EXOSC8, ALG5, SIRAL2, LINC00423, PAN3-AS1,
LINC00327, BASP1P1, SACS, MIPEP, DNAJB11, SAP18, SKA3, MRPL57, ZDHHC20, MICU2, KL, PDX1, URAD, CDX2, GPR12, RNF6, GTF3A, TEX26-AS1, LINC00398, MTUS2-AS1, LINC00297, GSX1, USP12, MIR2276, CCDC169,
N4BP2L2, ATP12A, RXFP2, SMIM2-IT1, NRAD1, AEBP2, KBTBD7, OR7E37P, KBTBD6, MIR320D1, MIR621, MRPS31, NAA16, VWA8-AS1, FAM216B, AKAP11, LACC1, DNAJC15, RNU6-76P, SIAH3, TPT1, SNORA31, KCTD4, MIR5006, GTF2F2,
SLC25A30, COG3, TSC22D1-AS1, LINC00330, NUFIP1, SERP2, TPT1-AS1, TSC22D1, CBY2, NHLRC3, PROSER1, STOML3, MIR4305, LINC00366, UFM1, ADAM2, WBP4, PDS5B, PAN3, TP53, RGS22, SPART, SPART-AS1, HNRNPA1L2, SUGT1,
EEF1AKMT1, IL17D, MIR4499, LINC00424, RNU6-67P, XPO4, SMARCA2, ATRNL1, CDK8, LINC00544, UBL3, LINC00426, SOHLH2, CSNK1A1L, ALG11, UTP14C, MRPS31P5, NEK3, SUPT20H, NEK5, CCDC70, DHRS12, DLEU7-AS1, MIR4703, RNASEH2B-AS1,
POSTN, LINC00547, FAM124A, SERPINE3, MIR5693, MTRF1, SUGT1P3, TNFSF11, CCDC122, ELF1, NUDT15, SUCLA2, MED4, MED4-AS1, ITM2B, LINC00563, GPALPP1, RUBCNL, ZC3H13, CPB2, CPB2-AS1, VWA8, SGCG, PARP4, COG6,
THSD1, CKAP2, VPS36, PCDH8, CNMD, MIR759, FGF9, WASF3, KATNAL1, CCDC169-SOHLH2, ERICH6B, CTAGE10P, SPRYD7, MLNR, MIR3613, WDFY2, KCNRG, RNASEH2B, TRIM13, MIR16-1, FOXO1, INTS6, DIAPH3-AS2, SMAD9, SLC25A15,
GJB6, PCDH17, ATP5F1EP2, LINC00571, ZNF385B, DLEU7, SETDB2, EBPL, ARL11, PHF11, CDADC1, ATP7B, MIR15A, CCDC3, BRCA2, NF2, RGCC, LINC00457, GJB2, LCP1, ESD, RNU6-66P, PCDH20, MIR3169, OLFM4,
DIAPH3-AS1, PCDH9-AS3, SLC38A8, KPNA3, ST13P4, DLEU2, DLEU1, TPTE2, CPNE4, DCLK1, CYSLTR2, FLT1, TPTE2P5, CRYL1, FLT3, OR4F5, DUSP15, FOXS1, FNDC3A, TMEM272, LINC00421, GJA3, ZMYM5, LINC00462, CCM2L,
OR7E156P, LATS2, MIR1297, XKR7, LHFPL6, IFT88, PCDH9-AS2, HTR2A, RNU6-64P, B3GLCT, ZMYM2, RB1-DT, LRCH1, PDRG1, TTLL9, CC2D2B, FRY, NBEA, TRPC4, MIR5007, RCBTB1, RNU6-52P, TNKS, MPHOSPH8, PSPC1,
DSCAM, TEX26, CAB39L, CSMD3, SPATA13, LNX2, ENTPD1-AS1, ENOX1, GUCY1B2, MYC, LINC00558, PRR20D, PRR20E, PRR20C, PRR20B, PRR20A, ANKRD20A9P, TPTE2P1, SLC7A1, LINC00442, ANKRD26P3, FREM2, DGKH, DACH2, TUBA3C,
LOC100132352, RCBTB2, ADAMTS9, DIAPH3, AXDND1, UNC5C, FAM138A, NLRP2, LPAR6, MIR1207, POU5F1B, STARD13, RNU6-71P, CES1P1, CASC8, HSF2BP, MTUS2, SACK1A, SACK1A-AS1, MIR4663, MTG1, TBC1D31, EPSTI1, MIR1204, FBXO32,
ZHX1, C8orf76, ZHX1-C8orf76, MIR1206, WASHC2A, MIR1208, GRIK2, LRATD2, MIR1205, NTAQ1, PCAT1, DERL1, DSCC1, HAS2, HAS2-AS1, UNC13C, VIRMA, ATAD2, FAM91A1, UTP23, MIR3610, RAD21-AS1, TATDN1, NDUFB9, TAF2,
RNF139, COL14A1, MTBP, TMEM65, LINC00861, KLHL38, TRIB1, DEPTOR, CCN3, LINC00964, ZNF572, SQLE, RAD21, AARD, MRPL13, TYW2, SPRNP1, ENPP2, ANXA13, WASHC5, COLEC10, EIF3H, MIPEPP3, ZHX2, SYCE1,
NRBP2, PUF60, LINC00977, CCDC166, LINC02878, MIR4664, SACK1H, MAPK15, ZNF707, MAL2, MED30, OC90, ASAP1-IT1, MAF1, CYC1, SHARPIN, WDR97, GPAA1, MIR937, SAMD12-AS1, SCRIB, TNFRSF19, EPPK1, MIR661, FER1L6-AS1,
ATP6V1C1
